ZNF763 (zinc finger protein 763)
Homo sapiens, ChEA3 tissue library, endocrine glands

Content: genes co-expressed with the factor in samples of this tissue

Co-expressed genes (300):
RS1, OR7E128P, SNRPCP10, DYNLL1P1, AL049758.2, REG4, DASS-312M4.10, TRIM15, CTC-518B2.8, NDUFS5P5, RCC2P8, TRIM60P14, MTCO1P19, RP1-232L24.2, GAPDHP45, ZNF491, RP4-604A21.1, RP11-760D2.10, SNRPCP9, MPRIPP1, RP11-1082L8.1, RP11-757G14.3, KHDC1P1, RP1-39G22.4, AE000660.4,
RP4-730K3.3, OR7D1P, KNOP1P5, BLOC1S2P1, OR4C4P, C8orf89, RP11-325E14.2, AC018696.1, MORF4L2P1, RP11-807H22.5, TAC3, RP1-66C13.4, CH17-262O2.1, RP4-675G8.3, MYO1A, RP11-718L23.1, KCTD9P4, OR52P1, RP11-169K19.1, SPINT4, RPSAP40, MTND5P8, RP11-211A18.1, RPL19P11, OR7C1,
MTND2P24, LA16C-60G3.6, CFAP65, CYMP, OR7E24, RP11-1042B17.1, RP11-1267H10.2, HSPD1P16, RPL12P17, CGB2, RP11-546B8.3, SPRR2B, HNRNPCP9, GAST, RP11-230C9.1, TMEM31, ZNF230, FAM133CP, SATL1, CDK2AP2P1, RP11-309P22.1, ATP5MC2P3, SLC25A6P2, TMEM81, KATNBL1P6,
RPL12P35, RP11-366M4.11, MPPED1, RPL7L1P10, RP11-147K6.2, EIF2S3B, RP11-586K12.13, UFSP1, MRPL53P1, H2BP6, MAGEC1, HBZP1, COX5BP6, AC159540.14, AC243734.1, GPATCH1, HS6ST1P1, MRPL30P1, DBIL5P, RPL12P21, AC114812.5, FKBP6, FBXO22, RP1-182O16.2, HAUS6P1,
AKR1B10P2, MTND5P29, THAP12P9, NOP56P1, MTND4P10, ZNF354A, BTF3P12, SESN1, RP11-574M7.1, GZMM, SLC25A5P2, RP4-614C10.3, RP11-454P7.3, NCCRP1, AC092580.1, HMGB1P31, FAR2P4, SHISA3, HMGN1P18, KRT8P20, MAGEB3, SRP72P1, SRSF12, HIGD1AP1, FBXL9P,
SUCLA2, CEACAM3, AWAT2, ZNF34, SLC25A5P8, RP11-1084A12.1, YY2, AC005262.4, BCL6B, PSORS1C2, RPL23AP38, TPMTP1, FABP1, ZNF25, ANP32CP, RP11-452G18.1, NUTF2P6, KLK9, ARMCX1, ALPG, DKKL1, CEMP1, HOXB8, TMEM88, GRK7,
TNPO1P3, MOCS1, JRKL, RPS2P2, PIWIL3, XPA, RP4-635E18.9, STK24P1, MTND2P38, AP000357.4, OR7E117P, FAM90A1, LEFTY2, AC005019.2, ZDHHC8BP, RPL21P110, KIAA1586, DHDH, PARS2, CYP2B7P, GOLGA8H, RPL8P2, USP4, ZNF257, CNN2P6,
GDI2P1, MTCO3P13, RAB39B, CAPRIN2, CAPN13, ZIK1P1, TMEM185A, RP11-12A20.7, NRBP1, NOSIP, TUBG2, SYN3, CLYBL, ZNF565, NUP54, ITLN1, AIFM2, SLC1A7, AHRR, AC073464.4, SERPINI2, DNAJC19P1, DUXA, FAM86HP, CCT6P2,
RP3-375P9.2, GNRH2, TSEN54, RP11-23J18.1, NPHP1, PNMA5, GGACT, SP6, CFL1P2, ENKUR, CCDC152, RP11-815J4.5, GXYLT1P2, XTBD1P1, CCL23, UGT3A1, ZSCAN10, ORM2, ENTR1P2, RP11-232D9.2, SERTAD3, FBXW4P1, CSNK1A1L, PDPN, SLITRK3,
NELL1, RP5-859M6.1, CLXN, KLK6, AGTR2, TDRD1, FAM180B, GATB, AP002381.2, CDK2AP2, ZCCHC17, EEF1GP8, TSHZ1, EXOC3L2, CH17-264B6.4, WRAP73, TLCD4-RWDD3, ANPEP, RP11-475I24.1, ACTG1P11, ACTG1P2, GPR37, ZNF710, RBP5, CTD-2086L14.1,
CMKLR2, RASSF1, CUL1, NUS1P1, RPL23AP43, PLAC8L1, HNRNPA1P17, LRRC37A16P, BTD, CNOT7P1, SMYD5, GATA4, ZC2HC1A, HBE1, MAPDA, RP11-571F15.2, CLEC18A, AC004980.9, AL356289.1, SKIDA1, FAM9B, FDPSP4, STX18, C4orf33, CTD-3105H18.18,
MTND2P8, RP11-713C19.2, RP11-705C15.2, DNAJC19, RPS5P7, MCAT, AC009245.3, SLC25A5P1, SNRPCP2, SLC25A6P5, RP11-763B22.7, COPS4, SNRPN, LDB1, MTND5P7, MTND5P6, FICD, HROB, NIPA2, SLC6A5, SLC9A8, C1GALT1P2, KRABD4, RP11-466F5.4, PRSS55
